abnormal neutrophil cell number
Mus musculus, Mouse Genome Informatics, Mammalian Phenotype annotations of single-gene genotypes

deviation in the count of the immature or mature forms of a granular leukocyte that in its mature form has a nucleus with three to five lobes connected by slender threads of chromatin, and cytoplasm containing fine inconspicuous granules and stainable by neutral dyes

Identifier: MP:0012440
Parent terms: is a abnormal neutrophil morphology; is a abnormal granulocyte number
Child terms with annotated genes: increased neutrophil cell number (365); decreased neutrophil cell number (139)
Further genes annotated only to more specific terms: 495

Genes whose perturbation gives this phenotype (1):
- Tmem268 (transmembrane protein 268): Tmem268<em1Cheyy>/Tmem268<em1Cheyy> PMID:38730209
